# TG(20:1(11Z)/22:6(4Z,7Z,10Z,13Z,16Z,19Z)/24:1(15Z))

Organism: Homo sapiens
Source: Harmonizome dataset HMDB Metabolites of Enzymes
Set type: metabolite
Association: protein-metabolite associations by manual literature curation
Measurement: association by literature curation

Genes (34):
MOGAT1, CETP, CES1, MTTP, CPT2, APOA1, LIPG, DGAT1, MGLL, PLB1, APOC3, P4HB, CD36, MOGAT3, CPT1A, LIPE, PNPLA3, APOA4, CEL, SLC27A1, CPT1B, LIPA, APOA5, LIPF, PNPLA4,
APOE, PNLIPRP1, DGAT2, PNLIP, PNLIPRP2, LIPC, MOGAT2, LPL, APOB

Link: http://www.hmdb.ca/metabolites/HMDB50835
